Curated Gene Ontology annotations of one organism
Evidence codes: ISS sequence or structural similarity

mitochondrial inner membrane (cellular component, GO:0005743)
- MT-CYB (Cytochrome b): located in, ISS

Organism: Melogale moschata
